Organism: Rattus norvegicus
Source: Alliance of Genome Resources disease annotations
Evidence codes: IEA electronic annotation

Associated genes (2):
- Ugt1a1 (UDP glucuronosyltransferase family 1 member A1): implicated via orthology, IEA based on UGT1A1 (Hsa)
- Pla2g2a (phospholipase A2 group IIA): implicated via orthology, IEA based on PLA2G2A (Hsa)

Further genes annotated to more specific terms (3):
Abcb4, Pot1, Pot1b

Disease: cholecystolithiasis
Presence or formation of GALLSTONES in the GALLBLADDER.
Identifier: DOID:11151
Parent terms: is a cholelithiasis
Child terms with annotated genes: Gallstones (3)
